Organism: Homo sapiens
Source: Enrichr library GTEx Tissues V8 2023
Set type: genes expressed above or below average in a tissue or tissue sample
Resource: https://gtexportal.org/home/

Up-regulated or higher (100):
ACTR3B AKAP5 ANKRD34B ANKRD63 ARPP21 C1QTNF4 C4orf50 CACNA1E CACNG4 CALB1 CAMKV CDH9 CNMD COCH CPNE5 CRYM CTXN1 DACH2 DACT2 DLL3 DLX6 DRD1 DRD3 DTNBP1 EFNB3
FAT3 GABRA4 GABRA5 GABRB1 GAD2 GNAL GNG7 GPC5 GPR101 GPR149 GPR27 GPR52 GPR6 HS6ST2 HTR1D HTR2C HTR6 ICAM5 IDNK IMPG1 KCNA4 KCNH4 KCNIP1 KCNK4 KCTD4
KHDRBS2 KIRREL3 LAMP5 LINGO3 LRRC7 LRRTM1 LYPD1 MINDY4B MMD NAT16 NCDN NECAB2 NTSR2 OPRK1 OTOF PCDH11X PCDHGC5 PCP4L1 PDE1B PDE7B PDYN PENK PHACTR1 PLPPR1 PLPPR3
PNMA5 POU3F4 PRKCG PRMT8 PTPN5 RAB40B RESP18 RGS20 RGS8 RPRML SEZ6 SH2D5 SHISA7 SIX3 SLC32A1 SLC9A7 SORCS3 SOWAHA SP9 SV2C SYNPR THRA TMEM158 WNT1 WNT10B

Set: Brain - Nucleus Accumbens (Basal Ganglia) Male 50-59
